Organism: Homo sapiens
Source: DSigDB
Evidence: text mining of abstracts

Genes named with it (63):
- TYR (tyrosinase): PMID 21226489, 20804839, 20934336, 23151809, 23439030, 24737988
- RNASEH2A (ribonuclease H2 subunit A): PMID 24491635, 20521991, 24968898, 23562928, 23619991, 23619991
- XDH (xanthine dehydrogenase): PMID 22978220, 21870938, 20553185, 22277734, 22277734, 21585384
- ABCA1 (ATP binding cassette subfamily A member 1): PMID 22476925, 21699753, 22280146, 24968898, 23562928
- AATF (apoptosis antagonizing transcription factor): PMID 20964319, 20228046, 21786787, 21419821, 23124557, 21615017
- ACIN1 (apoptotic chromatin condensation inducer 1): PMID 20432231, 20309901, 21246719, 21111554, 22347624
- ECD (ecdysoneless cell cycle regulator): PMID 23299758, 23078971, 21847981, 21302463, 23273633, 22440297
- CFB (complement factor B): PMID 23434816, 22540986, 22958739, 23801537, 24339322, 19701610
- SPRR2A (small proline rich protein 2A): PMID 22125553, 23154816, 22667085, 22943907, 24779687
- ROS1 (ROS proto-oncogene 1, receptor tyrosine kinase): PMID 20814744, 21994521, 22775221, 23357788, 24523759, 24651533
- ALOX5 (arachidonate 5-lipoxygenase): PMID 22169939, 24291172, 24291172, 24315851, 24315851, 23789886
- CASP9 (caspase 9): PMID 22923154, 23164763, 24250574, 24741395, 22512216, 22512216
- CYLD (CYLD lysine 63 deubiquitinase): PMID 20108007, 20189641, 22630001, 24519929, 23685460, 24374185
- GCK (glucokinase): PMID 22667087, 23154761, 20827055, 21981678, 21487780, 21873814
- F3 (coagulation factor III, tissue factor): PMID 22331836, 20143413, 19913235, 20846657, 19699481
- PLXNA3 (plexin A3): PMID 21720774, 21756186, 22101400, 23683892, 23107732, 21906746
- SLC17A5 (solute carrier family 17 member 5): PMID 21185922, 24278590, 23845544, 22575972, 24075215, 21305853
- SOD1 (superoxide dismutase 1): PMID 24686115, 24083445, 21959806, 23715855, 24082635, 23047487
- ACKR5 (atypical chemokine receptor 5): PMID 25015447, 24654701, 23766852, 21874953, 22985398, 22985398
- NFKB2 (nuclear factor kappa B subunit 2): PMID 23711142, 23740543, 24347110, 23647683, 23122161, 20521991
- TRAPPC9 (trafficking protein particle complex subunit 9): PMID 22659289, 23910604, 20851399, 21355732, 19954179, 24096031
- BCL2 (BCL2 apoptosis regulator): PMID 22337490, 22474490, 21901545, 22992887, 22855944, 22923154
- ISYNA1 (inositol-3-phosphate synthase 1): PMID 22476925, 20368786, 23122161, 21699753, 24200240, 24177568
- IGLL2P (immunoglobulin lambda like polypeptide 2, pseudogene): PMID 23596709, 23383485, 22931767, 22993120, 24455483
- AKR1B1 (aldo-keto reductase family 1 member B): PMID 22281147, 21981678, 23475609, 23589466, 23354700, 22350499
- BBS9 (Bardet-Biedl syndrome 9): PMID 20480919, 22500454, 20980209, 22851364, 21893175, 20655746
- HBB (hemoglobin subunit beta): PMID 22876613, 23572608, 23047487, 23831080, 22732718
- PAH (phenylalanine hydroxylase): PMID 22101915, 21397393, 19963317, 23540356, 22265557, 21801850
- TNF (tumor necrosis factor): PMID 22850207, 21452187, 20363114, 24273846, 24273846, 23357788
- ACE (angiotensin I converting enzyme): PMID 22263555, 22135867, 21556221, 22693035, 24984465
- HLP (hyperkeratosis lenticularis perstans): PMID 21785639, 24861746, 20457244, 21365364, 22885070
- GTF2A1L (general transcription factor IIA subunit 1 like): PMID 21341866, 22903609, 22519933, 24417283, 21772072, 24180231
- MMP2 (matrix metallopeptidase 2): PMID 24130681, 24130681, 21132464, 24969892, 24968898
- PMP2 (peripheral myelin protein 2): PMID 20201545, 23277943, 20397685, 24568467, 21329330
- ACHE (acetylcholinesterase (Yt blood group)): PMID 20943395, 22608349, 22231255, 23665162, 20473565, 24082330
- DDR2 (discoidin domain receptor tyrosine kinase 2): PMID 23818824, 23670626, 24507636, 19617201, 20643200, 22026578
- PHETA1 (PH domain containing endocytic trafficking adaptor 1): PMID 22112946, 20336291, 19902261, 22830585, 23131310, 22684227
- GPX1 (glutathione peroxidase 1): PMID 20473565, 24199465, 23425804, 21303261, 21867456, 22118034
- CASP3 (caspase 3): PMID 21901545, 22546652, 23164763, 20652750, 24250574, 24741395
- CYP2C8 (cytochrome P450 family 2 subfamily C member 8): PMID 22357518, 20362655, 23740543, 24373906, 20457244, 20457244
- KSR1 (kinase suppressor of ras 1): PMID 20119720, 24527056, 24527056, 21959814, 21086756, 22070766
- LCN1 (lipocalin 1): PMID 24083582, 23905021, 19862835, 21786787, 23129958, 24555268
- MMP9 (matrix metallopeptidase 9): PMID 22537169, 22082097, 22985398, 22985398, 24968898
- GLI2 (GLI family zinc finger 2): PMID 21185922, 23769984, 21571059, 24350290, 24689699
- TAOK1 (TAO kinase 1): PMID 23500883, 21699753, 23562928, 24177568, 24560858
- MPO (myeloperoxidase): PMID 23569793, 19787435, 21355560, 23311341, 23311341, 21718293
- PTGS1 (prostaglandin-endoperoxide synthase 1): PMID 24641961, 22455865, 19632309, 23359084, 22674731, 23243439
- PI3 (peptidase inhibitor 3): PMID 22915838, 22128734, 23675185, 20004073, 24482408, 24705538
- LDHA (lactate dehydrogenase A): PMID 21487780, 22575972, 22992887, 24282507, 23608374, 23425804
- PALLD (palladin, cytoskeletal associated protein): PMID 20970391, 21328123, 21177032, 20688331, 21704758
- MTOR (mechanistic target of rapamycin kinase): PMID 24895548, 24571707, 23993618, 20590154, 20645814, 24996300
- TP53 (tumor protein p53): PMID 22546652, 20652750, 22899889, 24742104, 23345169, 22687398
- IL6 (interleukin 6): PMID 24140851, 21586319, 23357788, 23500883, 24495394, 24495394
- PARP2 (poly(ADP-ribose) polymerase 2): PMID 21826155, 24523761, 21332189, 24288497, 24571090, 23032515
- CASP8 (caspase 8): PMID 22855944, 22923154, 23164763, 24741395, 22512216, 24995928
- IRF6 (interferon regulatory factor 6): PMID 20069379, 20934336, 23357788, 24399783, 24200240, 24219867
- ALB (albumin): PMID 24900354, 24900354, 22432976, 23530960, 22366435, 20970391
- KRT6B (keratin 6B): PMID 23885664, 22357518, 21616713, 21050749, 24001849, 23273633
- INS (insulin): PMID 22754938, 22992887, 25063148, 23164763, 23821824, 22463706
- POLD4 (DNA polymerase delta 4, accessory subunit): PMID 21303261, 20521991, 24968898, 23285802, 24219867
- IL27 (interleukin 27): PMID 23357788, 21355560, 21355560, 23990384, 23990384
- SLC7A1 (solute carrier family 7 member 1): PMID 23569793, 23530960, 24199465, 22129154, 24288275, 21303261
- CYCS (cytochrome c, somatic): PMID 24995928, 20229524, 20600805, 24815436, 23175101

Compound: HEXANE
